Organism: Homo sapiens
Source: Human Phenotype Ontology gene annotations
Further genes annotated only to more specific terms: 675

Genes with this phenotype in their diseases (9):
- SYNGAP1 (synaptic Ras GTPase activating protein 1): Epilepsy with myoclonic-atonic seizures (ORPHA:1942, occasional)
- CHD2 (chromodomain helicase DNA binding protein 2): Epilepsy with myoclonic-atonic seizures (ORPHA:1942, occasional)
- AP2M1 (adaptor related protein complex 2 subunit mu 1): Epilepsy with myoclonic-atonic seizures (ORPHA:1942, occasional)
- NTRK1 (neurotrophic receptor tyrosine kinase 1): Hereditary sensory and autonomic neuropathy type 4 (ORPHA:642, occasional)
- SCN1A (sodium voltage-gated channel alpha subunit 1): Epilepsy with myoclonic-atonic seizures (ORPHA:1942, occasional)
- SLC2A1 (solute carrier family 2 member 1): Epilepsy with myoclonic-atonic seizures (ORPHA:1942, occasional)
- NEXMIF (neurite extension and migration factor): Epilepsy with myoclonic-atonic seizures (ORPHA:1942, occasional)
- SLC6A1 (solute carrier family 6 member 1): Epilepsy with myoclonic-atonic seizures (ORPHA:1942, occasional)
- EFHC1 (EF-hand domain containing 1): Juvenile absence epilepsy (ORPHA:1941, occasional)

Phenotype: Abnormal emotional state
A disturbance in the experience or expression of emotion, characterized by alterations in valence, intensity, frequency, or duration. It may also involve emotional responses that are mismatched, exaggerated, or incongruent relative to internal expectations or external contextual stimuli, such as experiencing negative affect in response to neutral or positive events.
Identifier: HP:0100851
Parent terms: is a Abnormal affect
Child terms with annotated genes: Depression (464); Emotional dearth (9); Dysregulated negative emotional state (307); Euphoria (2); Mania (6)
